# cysteine and methionine metabolic pathway

Organism: Homo sapiens
Source: Rat Genome Database Pathway Ontology annotations
Evidence codes: IEA electronic annotation

Genes annotated directly: IEA from KEGG (36):
LDHA, CTH, SRM, CDO1, MRI1, DNMT3A, DNMT3B, APIP, MTAP, DNMT1, SMS, TST, MAT2A, AMD1, AHCYL1, DNMT3L, AHCYL2, LDHAL6A, ADI1, LDHB, MAT2B, GOT2, LDHAL6B, BHMT, LDHC,
TRDMT1, ENOPH1, MAT1A, MTR, CBS, AHCY, SDS, GOT1, IL4I1, TAT, MPST

Identifier: PW:0001078
Parent terms: is a amino acid metabolic pathway (KEGG)
